MEDNIK syndrome
Homo sapiens, GenCC gene-disease validity submissions

Identifier: MONDO:0012251

Genes (2):
- AP1B1 (adaptor related protein complex 1 subunit beta 1): supportive (autosomal recessive, Orphanet) PMID:31630791
- AP1S1 (adaptor related protein complex 1 subunit sigma 1): definitive (autosomal recessive, ClinGen) PMID:19057675 PMID:23423674; strong (autosomal recessive, Illumina) PMID:15668823 PMID:19057675; strong (autosomal recessive, Labcorp Genetics (formerly Invitae)) PMID:15668823 PMID:19057675; supportive (autosomal recessive, Orphanet) PMID:19057675; 1 more
